familial hemophagocytic lymphohistiocytosis 5
Rattus norvegicus, Rat Genome Database disease ontology annotations

A hemophagocytic lymphohistiocytosis that has material basis in a mutation of the STXBP2 gene on chromosome 19p13.2.

Identifier: DOID:0110925
Synonyms: familial hemophagocytic lymphohistiocytosis 5 with or without microvillus inclusion disease; FHL5; HLH5; HPLH5; STXBP2-RELATED CONDITION
Parent terms: is a monogenic disease; is a Familial Hemophagocytic Lymphohistiocytoses
Evidence codes: ISO sequence orthology

Genes annotated directly (2):
- Stx11 (syntaxin 11): ISO from ClinVar PMID:15703195
- Stxbp2 (syntaxin binding protein 2): ISO from CTD; ISO from OMIM; ISO from ClinVar PMID:10788461
